Organism: Homo sapiens
Source: ChEA3 tissue library, breast
Content: genes co-expressed with the factor in samples of this tissue

Co-expressed genes (300):
AF241726.2, RP11-572H4.1, JKAMPP1, ZNF123P, MTCO1P49, RP11-14C10.2, OR52B3P, RP11-48B3.2, RPS6P12, MTND2P7, CTC-457E21.7, ASS1P11, CTD-2057J6.1, COPS5P1, RP11-678D18.1, AC073143.1, AC139712.2, NENFP1, CLDND2, WFDC1, RP11-413E6.2, OR2F2, RP11-80I15.1, RP11-63E5.1, RP11-577N1.2,
CICP8, RP11-434J24.2, OR4K1, GAL3ST3, TEX38, HNRNPABP1, RP11-12D5.2, PHB1P17, CTD-2355J17.2, RP11-655M14.14, ARL13A, RP11-79L9.2, FAM90A8, TRPC5, RP11-123C5.5, OR4A11P, SIGLECL1, RP11-540B6.2, RP11-170N16.1, RP11-622C24.1, RP11-83M16.1, FAM90A25P, RP3-378P9.1, RPL35AP, PLCE1P1,
IGHVII-65-1, RP11-366M4.17, RHOXF2B, RP11-114M5.3, RP11-748L13.2, AC006133.7, SOD1P2, RP3-380C13.2, RP11-598O8.1, VSIG8, ALPG, RP3-378P9.2, LLNLR-271C9.1, RP11-19P22.7, AVPR1B, TCP10L2, SLC39A2, ACTRT2, ITK, KCNJ13, EIF4A2P5, PRSS54, RP11-107P7.1, NPRL2, NPHS2,
GAS2L1P2, LDLRAD1, RSL24D1P5, OR55B1P, SETP6, RP4-663N10.2, DNAJB5, SETP20, FAM47DP, ST13P12, CTC-360J11.4, RPL23AP34, AC005229.7, RP11-435I3.1, PRDX3P1, TATDN2, IGKV2D-19, PYHIN5P, ARIH2, CDC42P4, EPO, AZGP1P2, ST13P10, SLC22A24, RP11-11M20.2,
RPL7P46, RP11-435F13.2, TCP10L, KRTAP5-6, OR5W2, ZNF80, RP11-308D16.1, C16orf46, U82671.8, TRAV17, AC096579.13, TEX13C, CH25H, SMTNL2, AC127383.1, FOXD4L3, RP11-180P8.5, RPL35AP3, OLIG2, RP11-66C24.1, RPS8P3, TCEA1P1, RP11-823P9.3, RP11-1O7.1, NPIPA5,
RP11-476I15.6, NOA1, OPN1MW, KRT82, RP11-640I15.2, ZNF575, SLC5A9, CTC-303L1.1, RPL12P8, PSMA2P1, CH507-236L23.4, IGHVII-49-1, RP11-456J20.2, MRPS36P5, CFAP73, OR56A5, TTC16, SNX29P1, RP11-218D6.3, RP11-114M5.1, RP11-142L1.3, CINP, DPRXP4, OR1J4, RP11-597A11.4,
FP325331.1, OR10A6, RP11-39H3.1, RPL21P6, KB-1683C8.1, GXYLT1P1, PPP1R2P6, PARP12, OR1D2, ZNF965P, CYCSP20, STX8, TBX20, PTPRH, EMC9, AC008427.2, ARID3C, MRPL2P1, DIS3L2P1, RPL31P41, CCNY, OR5G5P, OR10S1, EEF1GP5, GAPDHP15,
FAM90A28P, SLITRK1, AC018463.5, ZSWIM5P2, TTC29, CTC-471J1.10, TRBV9, RP11-548K12.5, SV2C, AXDND1, MRPL2, RP11-347H15.5, PRAMEF34P, CHD5, DIRC3, BMS1P16, RP11-160C18.2, RP11-757O6.7, ACOXL, CNTN2, MARK2P10, MS4A4E, GH2, RP11-93O14.1, TCEAL7,
RP11-690C23.3, RP11-440I14.4, STYXL2, PLCZ1, RP11-490K7.4, RP11-269M20.1, OR4C7P, RPL7L1P13, ZIK1, OR5H3P, TRIM21, RP1-161C16.1, URGCP-MRPS24, FMO11P, RP11-486A14.1, BUB3P1, HOXD3, CTBP2P1, KATNBL1P4, SYNE1, FUT2BP, RP11-114H7.2, FBXL9P, GAPDHP14, HIGD1B,
SLAMF7, TMEM239, KRABD2, MAP6, NFX1, IGKV1D-17, DRGX, AC002519.6, KCNIP3, RP11-120J4.1, RP11-501C14.7, RPEP1, RPLP1P6, RPS6P25, TOMM22, CTC-235G5.2, UBE2MP1, TIGD6, RP11-58A17.2, RP11-690C23.5, THSD7A, RPL5P9, HCK, RP11-8J23.1, CYP2W1,
WBP11P1, IL36B, ABCB11, BACC1, RP11-114H24.2, CNPY1, RP1-202I21.3, AP000949.1, AC005336.5, CLEC20A, RPL7AP7, NF1P9, RP11-357G3.2, KIAA2012, RP1-8B22.2, ENPP7P1, FAM90A20, AC104306.1, OR5M9, OR13D3P, MTND1P6, AC097711.1, TNFSF12-TNFSF13, RP11-536C10.10, CTD-3233P19.7,
CDRT15L2, TRPT1, GPBAR1, RPL35P5, FRG2, UTS2, CDK11B, STX18, MBL1P, BLACE, GOLGA2P9, NRTN, CHCHD3P1, HUNK, RP11-186O14.7, TRBV12-1, KRTAP10-4, RP11-339A7.1, OR6B3, FFAR1, CH17-128G5.1, PTPRO, GPR142, RHO, ADAMTS7P3

Transcription factor: POU3F4 (POU class 3 homeobox 4)
